translation elongation factor binding
Saccharomyces cerevisiae S288C, Gene Ontology annotations

Binding to a translation elongation factor, any polypeptide factor involved in the peptide elongation in ribosome-mediated translation.

Identifier: GO:0061770
Parent terms: is a protein binding
Aspect: molecular function
Evidence codes: IBA biological aspect of ancestor; IDA direct assay; IMP mutant phenotype; IPI physical interaction

Genes annotated directly (10):
- CDC13 (telomere-binding protein CDC13): enables, IDA PMID:31006804
- CHP1 (ribosome-associated Tef1p biogenesis chaperone CHP1): enables, IDA (part of 'de novo' cotranslational protein folding; has input TEF2; has input TEF1) PMID:38360885
- EMW1 (tetratricopeptide repeat-containing protein EMW1): enables, IPI with EFT2 PMID:41806041; IPI with TEF1 PMID:41806041
- HGH1 (Hgh1p): enables, IDA PMID:30876804
- RDN18-1 (18S ribosomal RNA): enables, IMP PMID:19029250
- RDN18-2 (18S ribosomal RNA): enables, IMP PMID:19029250
- STM1 (Stm1p): enables, IPI with UniProtKB:P32324 PMID:29069440
- STN1 (Stn1p): enables, IDA PMID:31006804
- TEN1 (Ten1p): enables, IDA PMID:31006804
- ZPR1 (zinc finger-containing protein ZPR1): enables, IDA (has input UniProtKB:P02994) PMID:9852145; IBA
